OCILY19
Homo sapiens, Harmonizome dataset CCLE Cell Line Gene Mutation Profiles

cell line derived from haematopoietic_and_lymphoid_tissue (Cancer Cell Line Encyclopedia)

Set type: cell line
Association: gene-cell line associations by mutation of gene in cell line
Measurement: gene mutation by hybrid capture sequencing

Genes (77):
- MLLT6 (MLLT6, PHD finger containing)
- MEF2A (myocyte enhancer factor 2A)
- GRIA3 (glutamate ionotropic receptor AMPA type subunit 3)
- ITPR2 (inositol 1,4,5-trisphosphate receptor type 2)
- ARID1A (AT-rich interaction domain 1A)
- ILK (integrin linked kinase)
- GRK1 (G protein-coupled receptor kinase 1)
- STK31 (serine/threonine kinase 31)
- RGL3 (ral guanine nucleotide dissociation stimulator like 3)
- TLR3 (toll like receptor 3)
- CLTCL1 (clathrin heavy chain like 1)
- NUP214 (nucleoporin 214)
- LRRK2 (leucine rich repeat kinase 2)
- ALPK1 (alpha kinase 1)
- KTN1 (kinectin 1)
- DTX1 (deltex E3 ubiquitin ligase 1)
- TNRC6B (trinucleotide repeat containing adaptor 6B)
- NRAS (NRAS proto-oncogene, GTPase)
- ITGA5 (integrin subunit alpha 5)
- TRPM6 (transient receptor potential cation channel subfamily M member 6)
- NCAM1 (neural cell adhesion molecule 1)
- MAP3K14 (mitogen-activated protein kinase kinase kinase 14)
- RALGDS (ral guanine nucleotide dissociation stimulator)
- TAOK3 (TAO kinase 3)
- TCERG1L (transcription elongation regulator 1 like)
- ADAM17 (ADAM metallopeptidase domain 17)
- FLI1 (Fli-1 proto-oncogene, ETS transcription factor)
- ETV1 (ETS variant transcription factor 1)
- CHD1 (chromodomain helicase DNA binding protein 1)
- ITGA10 (integrin subunit alpha 10)
- VEGFC (vascular endothelial growth factor C)
- MAP3K1 (mitogen-activated protein kinase kinase kinase 1)
- TTN (titin)
- ADGRG4 (adhesion G protein-coupled receptor G4)
- NR3C1 (nuclear receptor subfamily 3 group C member 1)
- CASP8 (caspase 8)
- NR1H2 (nuclear receptor subfamily 1 group H member 2)
- CREB3L2 (cAMP responsive element binding protein 3 like 2)
- MN1 (MN1 proto-oncogene, transcriptional regulator)
- ATP11A (ATPase phospholipid transporting 11A)
- RICTOR (RPTOR independent companion of MTOR complex 2)
- TENM1 (teneurin transmembrane protein 1)
- TRPS1 (transcriptional repressor GATA binding 1)
- ERCC2 (ERCC excision repair 2, TFIIH core complex helicase subunit)
- AKAP9 (A-kinase anchoring protein 9)
- FGFR3 (fibroblast growth factor receptor 3)
- NCOA3 (nuclear receptor coactivator 3)
- EPHA6 (EPH receptor A6)
- PAX3 (paired box 3)
- AKAP12 (A-kinase anchoring protein 12)
- ALPK2 (alpha kinase 2)
- BAX (BCL2 associated X, apoptosis regulator)
- MAPKAPK3 (MAPK activated protein kinase 3)
- MMP20 (matrix metallopeptidase 20)
- PIK3R4 (phosphoinositide-3-kinase regulatory subunit 4)
- PIGU (phosphatidylinositol glycan anchor biosynthesis class U)
- KNL1 (kinetochore scaffold 1)
- PRKDC (protein kinase, DNA-activated, catalytic subunit)
- TRIM33 (tripartite motif containing 33)
- BCL2 (BCL2 apoptosis regulator)
- GUCY2C (guanylate cyclase 2C)
- CILK1 (ciliogenesis associated kinase 1)
- HNF1A (HNF1 homeobox A)
- CEP43 (centrosomal protein 43)
- ADAM28 (ADAM metallopeptidase domain 28)
- BCR (BCR activator of RhoGEF and GTPase)
- MAML2 (mastermind like transcriptional coactivator 2)
- FN1 (fibronectin 1)
- MAML3 (mastermind like transcriptional coactivator 3)
- CREBBP (CREB binding lysine acetyltransferase)
- RPS6KL1 (ribosomal protein S6 kinase like 1)
- BIRC5 (baculoviral IAP repeat containing 5)
- LMTK3 (lemur tail kinase 3)
- SMG1 (SMG1 nonsense mediated mRNA decay associated PI3K related kinase)
- NPR1 (natriuretic peptide receptor 1)
- RECQL4 (RecQ like helicase 4)
- LETM2 (leucine zipper and EF-hand containing transmembrane protein 2)
